Organism: Homo sapiens
Source: Enrichr library lncHUB lncRNA Co-Expression
Set type: genes whose expression correlates most with the named gene across public RNA-seq samples
Resource: https://amp.pharm.mssm.edu/lnchub/

Genes (100):
BRWD3, FBXL20, RPL23, SLC39A6, PGR, ZNHIT3, HEMK2, USP32, DHRS7B, VCF1, FGF4, OAS3, HEATR1, NAT1, ACACA, CDC6, RBM11, BLMH, RNF169, CORO6, NEK2, CLSTN2, MED1, ANO1, TBC1D3B,
CNOT6L, PMAIP1, ATAD5, C2CD3, CFAP20DC, VSTM2A, NF1, PIGW, GGNBP2, RAP1GDS1, SSTR2, MYO19, IL20, PIP4K2B, SOCS7, TAOK1, DTL, CCND1, CISD3, INPP4B, CWC25, RPL19, RAB11FIP4, MYBL1, RIMS4,
KCTD3, RASGRP1, LGALS8, XRRA1, WIPF2, GSTCD, NAALADL2, KIF14, GFRA1, ZNF107, LDLRAD4, TOP2A, NCR3LG1, PPFIA1, ZCCHC2, CELSR1, MED24, SERTAD4, TBC1D3G, PREX1, NCKAP5, INTS7, FN1, TP53I11, RARA,
PIEZO2, MTNAP1, NKAIN1, PANK3, IGFBP5, CDK12, SDK2, KLHL1, MSL1, VEZF1, USP22, DDX60, ZNF92, SHROOM3, CCDC87, SLC39A11, SLC6A4, MLLT6, SMARCE1, CENPF, ATRNL1, PCGF2, ANKRD30B, CASC3, KLHL11

Gene list: LINC01499
